L-tryptophan catabolic process
Sus scrofa, Gene Ontology annotations

The chemical reactions and pathways resulting in the breakdown of L-tryptophan.

Identifier: GO:0006569
Synonyms: tryptophan breakdown; tryptophan catabolism; tryptophan degradation
Parent terms: is a amino acid catabolic process; is a aromatic amino acid catabolic process; is a indole-containing compound catabolic process; is a proteinogenic amino acid catabolic process
Aspect: biological process
Evidence codes: IBA biological aspect of ancestor; IEA electronic annotation

Genes annotated directly (3):
- AFMID (arylformamidase): involved in, IEA; IBA
- IDO1 (indoleamine 2,3-dioxygenase 1): involved in, IEA; IBA
- IDO2 (indoleamine 2,3-dioxygenase 2): involved in, IEA; IBA

Genes annotated directly: involved in, IEA (5):
KYNU, HAAO, TDO2, ACMSD, KMO
